Anti-La/SS-B antibody positivity
Homo sapiens, Human Phenotype Ontology gene annotations

The presence of autoantibodies in the blood circulation that react against La/SSB autoantigens.

Identifier: HP:0032235
Parent terms: is a Extractable nuclear antigen positivity

Genes with this phenotype in their diseases (32):
- CR2 (complement C3d receptor 2): Systemic lupus erythematosus (ORPHA:536, occasional)
- IGHG1 (immunoglobulin heavy constant gamma 1 (G1m marker)): Systemic lupus erythematosus (ORPHA:536, occasional)
- DNASE1 (deoxyribonuclease 1): Systemic lupus erythematosus (ORPHA:536, occasional)
- C4A (complement C4A (Chido/Rodgers blood group)): Systemic lupus erythematosus (ORPHA:536, occasional)
- TNFSF4 (TNF superfamily member 4): Systemic lupus erythematosus (ORPHA:536, occasional)
- TRAF3 (TNF receptor associated factor 3): immunodeficiency 132B (OMIM:621096, 2/9)
- MECP2 (methyl-CpG binding protein 2): Systemic lupus erythematosus (ORPHA:536, occasional)
- TNIP1 (TNFAIP3 interacting protein 1): Systemic lupus erythematosus (ORPHA:536, occasional)
- CTLA4 (cytotoxic T-lymphocyte associated protein 4): Systemic lupus erythematosus (ORPHA:536, occasional)
- BANK1 (B cell scaffold protein with ankyrin repeats 1): Systemic lupus erythematosus (ORPHA:536, occasional)
- ITGAM (integrin subunit alpha M): Systemic lupus erythematosus (ORPHA:536, occasional)
- KIAA0319L (KIAA0319 like): Systemic lupus erythematosus (ORPHA:536, occasional)
- ETS1 (ETS proto-oncogene 1, transcription factor): Systemic lupus erythematosus (ORPHA:536, occasional)
- EMD (emerin): dilated cardiomyopathy 3C (OMIM:301163, 1/1)
- C4B (complement C4B (Chido/Rodgers blood group)): Systemic lupus erythematosus (ORPHA:536, occasional)
- FCGR2B (Fc gamma receptor IIb): Systemic lupus erythematosus (ORPHA:536, occasional)
- HLA-DRB1 (major histocompatibility complex, class II, DR beta 1): Systemic lupus erythematosus (ORPHA:536, occasional)
- PTPN22 (protein tyrosine phosphatase non-receptor type 22): Systemic lupus erythematosus (ORPHA:536, occasional)
- SPP1 (secreted phosphoprotein 1): Systemic lupus erythematosus (ORPHA:536, occasional)
- TNFAIP3 (TNF alpha induced protein 3): Systemic lupus erythematosus (ORPHA:536, occasional)
- PDCD1 (programmed cell death 1): Systemic lupus erythematosus (ORPHA:536, occasional)
- IRF5 (interferon regulatory factor 5): Systemic lupus erythematosus (ORPHA:536, occasional)
- IL10 (interleukin 10): Systemic lupus erythematosus (ORPHA:536, occasional)
- JAZF1 (JAZF zinc finger 1): Systemic lupus erythematosus (ORPHA:536, occasional)
- BLK (BLK proto-oncogene, Src family tyrosine kinase): Systemic lupus erythematosus (ORPHA:536, occasional)
- TREX1 (three prime repair exonuclease 1): Systemic lupus erythematosus (ORPHA:536, occasional)
- FCGR3B (Fc gamma receptor IIIb): Systemic lupus erythematosus (ORPHA:536, occasional)
- UBE2L3 (ubiquitin conjugating enzyme E2 L3): Systemic lupus erythematosus (ORPHA:536, occasional)
- STAT4 (signal transducer and activator of transcription 4): Systemic lupus erythematosus (ORPHA:536, occasional)
- TLR7 (toll like receptor 7): Systemic lupus erythematosus (ORPHA:536, occasional)
- PXK (PX domain containing serine/threonine kinase like): Systemic lupus erythematosus (ORPHA:536, occasional)
- IRAK1 (interleukin 1 receptor associated kinase 1): Systemic lupus erythematosus (ORPHA:536, occasional)
